Organism: Mus musculus
Source: Gene Ontology annotations
Aspect: biological process
Evidence codes: ISO sequence orthology

Genes annotated directly (1):
- Pdgfb (platelet derived growth factor subunit B): involved in, ISO

Further genes annotated to more specific terms (2):
- Pdgfrb (platelet derived growth factor receptor, beta polypeptide)
- Pdgfa (platelet derived growth factor, alpha)

GO term: positive regulation of metanephric mesenchymal cell migration
Any process that activates or increases the frequency, rate or extent of metanephric mesenchymal cell migration.
Identifier: GO:2000591
Parent terms: is a positive regulation of cell migration; is a regulation of metanephric mesenchymal cell migration
Regulates: positively regulates metanephric mesenchymal cell migration
Child terms with annotated genes: positive regulation of metanephric mesenchymal cell migration by platelet-derived growth factor receptor-beta signaling pathway (3)
